Organism: Bos taurus
Source: Gene Ontology annotations
Aspect: biological process
Evidence codes: IBA biological aspect of ancestor; IEA electronic annotation

Genes annotated directly (3):
- IL12B (interleukin 12B): involved in, IEA
- TYROBP (transmembrane immune signaling adaptor TYROBP): involved in, IBA
- RASGRP1 (RAS guanyl releasing protein 1): involved in, IEA

Further genes annotated to more specific terms (2):
- IL23A (interleukin 23 subunit alpha)
- ZBTB1 (zinc finger and BTB domain containing 1)

GO term: positive regulation of natural killer cell activation
Any process that activates or increases the frequency, rate or extent of natural killer cell activation.
Identifier: GO:0032816
Synonyms: positive regulation of NK cell activation; up regulation of natural killer cell activation; up-regulation of natural killer cell activation; upregulation of natural killer cell activation
Parent terms: is a regulation of natural killer cell activation; is a positive regulation of lymphocyte activation
Regulates: positively regulates natural killer cell activation
Child terms with annotated genes: positive regulation of natural killer cell proliferation (2); positive regulation of natural killer cell differentiation (2)
